MCM4
Homo sapiens, miEAA, NPInter mature

microRNAs (18):
- hsa-miR-1184
- hsa-miR-1283
- hsa-miR-1287-5p
- hsa-miR-183-3p
- hsa-miR-186-3p
- hsa-miR-31-5p
- hsa-miR-3157-5p
- hsa-miR-324-3p
- hsa-miR-338-3p
- hsa-miR-33a-3p
- hsa-miR-33b-3p
- hsa-miR-410-3p
- hsa-miR-4282
- hsa-miR-491-3p
- hsa-miR-501-3p
- hsa-miR-552-3p
- hsa-miR-570-3p
- hsa-miR-711
